2 iron, 2 sulfur cluster binding
Nakaseomyces glabratus CBS 138, Gene Ontology annotations

Binding to a 2 iron, 2 sulfur (2Fe-2S) cluster; this cluster consists of two iron atoms, with two inorganic sulfur atoms found between the irons and acting as bridging ligands.

Identifier: GO:0051537
Synonyms: 2 Fe 2 S cluster binding; 2 iron, 2 sulphur cluster binding; 2Fe-2S cluster binding; diiron disulfide cluster binding; diiron disulphide cluster binding; iron-sulfur cluster 2Fe-2S binding
Parent terms: is a iron-sulfur cluster binding
Aspect: molecular function
Evidence codes: IEA electronic annotation

Genes annotated directly: enables, IEA (13):
- CAGL0E03850g
- CAGL0G03905g
- CAGL0H00660g
- CAGL0I06831g
- CAGL0I06985g
- CAGL0L09108g
- CAGL0M02629g
- CAGL0M07271g
- GRX4 (monothiol glutaredoxin GRX4)
- HEM15 (ferrochelatase HEM15)
- RIP1 (ubiquinol--cytochrome-c reductase catalytic subunit RIP1)
- SDH2
- VIP1 (inositol polyphosphate kinase VIP1)
